# decreased RNA level during cellular response to methylglyoxal

Organism: Schizosaccharomyces pombe
Source: PomBase single-locus phenotype annotations

A cell phenotype observed in the vegetative growth phase of the life cycle in which the amount of RNA measured in a cell during a cellular response to methylglyoxal is lower than normal. Total RNA or a specific RNA may be affected.

Genes whose perturbation gives this phenotype (1):
- pap1 (DNA-binding transcription factor, oxidative stress-responsive Pap1/Caf3): pap1delta (deletion, transcript expression level) PMID:16141205

Identifier: FYPO:0004349
Synonyms: decreased RNA level during cellular response to methylglyoxal during vegetative growth; decreased transcript level during cellular response to methylglyoxal; reduced RNA level during cellular response to methylglyoxal
Parent terms: is a decreased RNA level during vegetative growth
